microRNA set: mir-368
Species: Rattus norvegicus
Database: miEAA, miRBase Family precursor

microRNAs (4):
rno-mir-3595 rno-mir-376a rno-mir-376b rno-mir-376c
